# potassium channel inhibitor activity

Organism: Sus scrofa
Source: Gene Ontology annotations
Aspect: molecular function
Evidence codes: IBA biological aspect of ancestor; IEA electronic annotation

Binds to and stops, prevents, or reduces the activity of a potassium channel.

Genes annotated directly (3):
- NEDD4 (NEDD4 E3 ubiquitin protein ligase): enables, IEA
- NEDD4L (NEDD4 like E3 ubiquitin protein ligase): enables, IEA
- ENSA (endosulfine alpha): enables, IEA

Genes annotated directly: enables, IBA (4):
- WNK2 (WNK lysine deficient protein kinase 2)
- WNK4 (WNK lysine deficient protein kinase 4)
- WNK1 (WNK lysine deficient protein kinase 1)
- WNK3 (WNK lysine deficient protein kinase 3)

Identifier: GO:0019870
Parent terms: is a ion channel inhibitor activity; is a potassium channel regulator activity
